Organism: Homo sapiens
Source: Harmonizome dataset TISSUES Text-mining Tissue Protein Expression Evidence Scores
Set type: tissue
Association: protein-tissue associations from automated text-mining of biomedical literature
Measurement: association by text-mining

Genes (420):
REN, SLC12A3, TRPV5, WNK4, TRPM6, PTH, UMOD, SLC12A1, DNAH8, KCNJ1, AQP2, WNK1, NPPA, AVP, CLDN16, TALDO1, CLCNKB, CALB1, DCT, PTGS2, NR3C2, KL, BSND, TRPV6, KCNJ10,
SLC26A4, KCNJ16, MGAM, ACE, CASR, NOS1, HSD11B2, SLC9A3, CNNM2, CALCA, ALB, KLHL3, SCNN1A, SGK1, SDF4, AQP1, AGT, DCPS, CDH16, SPP1, CLCNKA, RHBG, PDXP, SCNN1B, CLDN19,
SCNN1G, SLC5A4, SLC9A2, WNK3, NOS3, FGF23, B2M, AGTRAP, EGF, SLC8A1, SLC41A3, INS, ALPG, ALPL, ALPP, SLC9A9, GSTA1, KNG1, ATP6V1B1, LRP2, GCG, SLC9A5, PKD2, SLC9A6, PTGES,
PTHLH, WT1, TINAG, GUCA2B, GSTA3, GSTA4, GSTA2, TRPM7, ATP11A, PTGS1, MME, FXYD2, RHCG, DECR1, COL4A3, AQP3, SLC41A1, PKD1, CDH1, NT5E, NEDD4L, INSRR, KRT7, STK39, SLC4A8,
KLK1, GGT1, RASL12, TRPV4, NOX4, AVPR2, S100G, SLC9A1, PCNA, KCNA1, PVALB, CA2, ADM, ACP3, KCNQ1, CALM3, CALM2, CALM1, PTGER4, KCNMA1, HSD11B1, TGFB1, IGF1, HNF1B, PCBD1,
VDR, BMP7, PAFAH2, ABT1, LCN2, HPGDS, MAP4K5, PTH1R, PROM2, STC1, SLC41A2, CYP27B1, ATP6V0A4, SLC22A6, PAX2, ANKK1, NACA3P, IL36A, RNASEH2A, CLDN14, GSTM2, G6PD, COL4A5, ADCY2, ADORA1,
P2RY2, CDH2, RICTOR, OSGEP, SOSTDC1, PKD1P6, LGALS3, MUC1, CUL3, BICC1, SGK2, ATP6AP2, NACA, CACNA1E, ADD3, SLC4A1, CAB39, CYP3A5, SLC12A4, MAPK15, AMY2A, HK1, NPPC, MB, CYP11B2,
SLC7A10, TFCP2L1, PDHX, FXYD1, MYG1, FN1, TGOLN2, CFTR, SLC22A12, PPM1K, CLDN8, EPB41L1, TERF2, ANPEP, CYBA, FOXI1, SLC5A2, SLC5A1, RASGRP1, FBP1, ENPP3, INVS, RCCD1, KCNA7, SGK3,
UBR4, PREP, SOD2, NEK8, SLC18A1, SLC4A2, NPR1, SYT17, PRCC, MFSD8, SUCNR1, AGTR1, OXSR1, KYAT1, KCNJ12, ATP4A, KCNA10, NEK9, S100A4, DPP4, ABCD1, TRIM37, SLC28A2, CLDN6, GLA,
HAVCR1, JADE1, MSRB1, RAPGEF4, TBC1D4, SYPL2, XAF1, FXYD4, DEFB1, GUCY2C, COX11, FXYD7, PKM, KCNK1, SLC22A13, PRKAB1, GOLM1, PTGES2, PALM, CADM4, LYZ, LAP3, TNRC6A, EDN1, HSP90AA1,
SLC6A12, PKLR, SLC2A12, ADCY6, BDH1, KCNE1, DYNLL1, CLDN1, BAX, NHERF1, HSPA4L, HAVCR2, EXOC5, ERAP2, NPHS2, CLDN9, HIF1AN, DNAJB1, TBK1, CLDN7, SLC16A6, CLINT1, KPNA3, CDH6, LIN7C,
GLS, HSD17B6, TSC22D3, SLC25A14, PACSIN2, GAPDH, AMACR, SLC22A8, GSTP1, SLC12A2, SLC4A4, ZNF699, S100A5, GOT2, NR3C1, RGS17, PASK, CNGA1, GPSM1, DDAH1, CKAP4, ATP6V0A1, CLDN3, CYS1, NPHS1,
RGS20, RBSN, ADCY4, HPGD, SLC24A3, AKR1B1, ENPEP, GLS2, SLC25A30, FPR1, SLC20A1, SLC13A2, ANK3, ADCY7, RIDA, CCN2, KCNH5, OGDH, SLC26A1, EDA, OCLN, CAV1, GRK4, HNRNPF, ALPI,
KIFBP, MYO6, CAT, ADCY5, RAMP3, OSTM1, CTSB, COL4A6, LUM, CD44, ARF1, COX4I1, FGF1, TF, IQGAP1, MIOX, ABCD3, KAT7, NCK1, SLC28A1, AP2B1, SHB, CUX1, DBN1, NEXN,
SLC29A2, UGT2B4, ROCK2, PRKAG2, SLC26A7, SPRY1, TXNRD1, COL4A4, PTGDR, CD2AP, POU3F3, ACTN4, UGT2B7, ROCK1P1, FGF9, GJA5, CDH11, SLC29A1, PTGER3, ADO, IFT88, WTIP, MCM7, TFF1, ROCK1,
IDH3G, VCAN, TXNRD2, IDH3A, EPHX1, KCNA6, STX2, FUT6, IDH3B, STYK1, AVPR1A, TTR, PLOD2, NOX1, FGD1, DDR2, SLC26A6, RBPJ, PLA2G4A, MIR21, SDHAF2, SIX4, ST8SIA2, STX3, ANXA1,
PRMT1, H4C5, H4C15, H4C1, H4C6, H4C4, H4C12, H4C8, H4C3, H4C9, H4C2, H4C11, H4C14, TFAP2B, H4C16, H4C13, IL1B, ASPN, SLC35A2, TMTC1

Gene list: renal distal tubule
A distal, convoluted part of the ascending limb of the renal tubule, extending from the distal straight tubule to the junctional (connecting) tubule. (BRENDA Tissue and Enzyme Source Ontology, BTO_0000482)
